endonuclease activity
Mus musculus, miEAA, miRPathDB GO Molecular function mature

microRNAs (4):
mmu-miR-1a-3p, mmu-miR-206-3p, mmu-miR-222-3p, mmu-miR-33-5p
